# PCDHB13

Organism: Homo sapiens
Source: miEAA, NPInter mature

microRNAs (9):
hsa-miR-548b-3p hsa-miR-1-3p hsa-miR-548w hsa-miR-548d-3p hsa-miR-206 hsa-miR-875-3p hsa-miR-613 hsa-miR-3163 hsa-miR-548n
